Organism: Mus musculus
Source: Mouse Genome Informatics, Mammalian Phenotype annotations of single-gene genotypes (part 1 of 2)

Genes whose perturbation gives this phenotype (756):
- Ywhaq: Ywhaq<Gt(RRR746)Byg>/Ywhaq<Gt(RRR746)Byg> PMID:17145769; Ywhaq<Gt(RRR746)Byg>/Ywhaq<+> PMID:17145769
- Greb1l: Greb1l<em1(IMPC)J>/Greb1l<em1(IMPC)J>
- Hibch: Hibch<em1(IMPC)Tcp>/Hibch<em1(IMPC)Tcp>; Hibch<em1(IMPC)Tcp>/Hibch<+>
- Cdk13: Cdk13<tm1a(EUCOMM)Hmgu>/Cdk13<tm1a(EUCOMM)Hmgu> PMID:31440507; Cdk13<tm1d(EUCOMM)Hmgu>/Cdk13<tm1d(EUCOMM)Hmgu> PMID:31440507
- Procr: Procr<tm1Cte>/Procr<tm1Cte> PMID:12218060
- Fbxl5: Fbxl5<tm1Kei>/Fbxl5<tm1Kei> PMID:21907140; Fbxl5<Gt(OST386421)Lex>/Fbxl5<Gt(OST386421)Lex> PMID:23135277
- Fgfr1: Fgfr1<tm1Led>/Fgfr1<tm1Led> PMID:8001823; Fgfr1<tm1Jrt>/Fgfr1<tm1Jrt> PMID:8001822; Fgfr1<tm3.1Sor>/Fgfr1<tm3.1Sor> PMID:16421190; 4 more
- Rfc1: Rfc1<tm1b(KOMP)Mbp>/Rfc1<+>
- Jup: Jup<tm1Ruiz>/Jup<tm1Ruiz> PMID:8858175
- Ift52: Ift52<em1(IMPC)Bay>/Ift52<+>
- Smad2: Smad2<tm2Enl>/Smad2<tm2Enl> PMID:9655392; Smad2<tm2Enl>/Smad2<+> PMID:9655392; Smad2<tm1Enl>/Smad2<tm1Enl> PMID:9655392; 1 more
- Vps53 (VPS53 GARP complex subunit): Vps53<tm1Xtz>/Vps53<tm1Xtz> PMID:18511934
- Gata2 (GATA binding protein 2): Gata2<tm1b(KOMP)Wtsi>/Gata2<+>; Gata2<tm1b(KOMP)Wtsi>/Gata2<tm1b(KOMP)Wtsi>
- Hand1: Hand1<tm1Eno>/Hand1<tm1Eno> PMID:9500550
- Cyc1: Cyc1<em1(IMPC)Bay>/Cyc1<em1(IMPC)Bay>
- Cxcr4: Cxcr4<em1(IMPC)Mbp>/Cxcr4<+>; Cxcr4<em1(IMPC)Mbp>/Cxcr4<em1(IMPC)Mbp>
- Sox17: Sox17<tm1Sjm>/Sox17<tm1Sjm> PMID:17655922
- Rbm12: Rbm12<m1Tc>/Rbm12<m1Tc> PMID:22384391
- Zwilch (zwilch kinetochore protein): Zwilch<tm1.1(KOMP)Vlcg>/Zwilch<tm1.1(KOMP)Vlcg>
- Ccnq: Ccnq<tm1.1(KOMP)Vlcg>/Ccnq<+>
- Plk2: Plk2<tm1Rle>/Plk2<tm1Rle> PMID:12972611
- Bap1: Bap1<tm1.2Geno>/Bap1<tm1.2Geno> PMID:22878500
- Ift54: Traf3ip1<em1(IMPC)Bay>/Traf3ip1<em1(IMPC)Bay>
- Slc30a9: Slc30a9<em1(IMPC)Bay>/Slc30a9<em1(IMPC)Bay>; Slc30a9<em1(IMPC)Bay>/Slc30a9<+>
- Sfr1: Sfr1<em1(IMPC)Mbp>/Sfr1<em1(IMPC)Mbp>
- Bcas3: Bcas3<tm1.1Msin>/Bcas3<tm1.1Msin> PMID:29618843
- Pparg: Pparg<tm1Tka>/Pparg<tm1Tka> PMID:10549291
- Tfpi: Tfpi<tm1Gjb>/Tfpi<tm1Gjb> PMID:9819035
- Sinhcaf: Sinhcaf<tm1.2Hmd>/Sinhcaf<tm1.2Hmd> PMID:30070635
- Gpaa1: Gpaa1<em1(IMPC)Bay>/Gpaa1<+>
- Rbm24: Rbm24<tm1.1Xch>/Rbm24<tm1.1Xch> PMID:29358667
- Efnb2: Efnb2<tm1And>/Efnb2<tm1And> PMID:9630219; Efnb2<tm1.1Henk>/Efnb2<tm1.1Henk> PMID:15223333; Efnb2<tm1Kln>/Efnb2<tm1Kln> PMID:11163240; 1 more
- Krt14: Krt14<tm1.1(KOMP)Vlcg>/Krt14<tm1.1(KOMP)Vlcg>
- Mrpl3: Mrpl3<em1(IMPC)J>/Mrpl3<em1(IMPC)J> PMID:32376682
- Slc25a26: Slc25a26<Tn(sb-T/MPT/eGFP)1.32Dla>/Slc25a26<Tn(sb-T/MPT/eGFP)1.32Dla> PMID:14504232
- Plod3: Plod3<tm1Soin>/Plod3<tm1Soin> PMID:15377789; Plod3<tm1Rmyl>/Plod3<tm1Rmyl> PMID:16467571; Plod3<tm2Rmyl>/Plod3<tm2Rmyl> PMID:16467571; 1 more
- Zbtb17: Zbtb17<tm1Elr>/Zbtb17<tm1Elr> PMID:14560010
- Klf2: Klf2<tm1Ling>/Klf2<tm1Ling> PMID:9859212
- Chm: Chm<tm1Jvdh>/Chm<+> PMID:15242790; Chm<tm1Jvdh>/Y PMID:15242790
- Arih2: Arih2<tm1.1(KOMP)Vlcg>/Arih2<tm1.1(KOMP)Vlcg>; Arih2<tm1.1(KOMP)Vlcg>/Arih2<+>
- Cops8: Cops8<tm1.1Nwe>/Cops8<tm1.1Nwe> PMID:17906629
- Brat1: Brat1<em1(IMPC)Bay>/Brat1<em1(IMPC)Bay>
- Mrpl22 (mitochondrial ribosomal protein L22): Mrpl22<tm1b(KOMP)Mbp>/Mrpl22<tm1b(KOMP)Mbp> PMID:32376682
- Tacc3: Tacc3<tm1Tno>/Tacc3<tm1Tno> PMID:17359303; Tacc3<tm1.2Tno>/Tacc3<tm1.2Tno> PMID:17359303; Tacc3<tm1Tno>/Tacc3<tm1.2Tno> PMID:17359303
- Cul5: Cul5<tm1.1(KOMP)Vlcg>/Cul5<tm1.1(KOMP)Vlcg>
- Ndufb5: Ndufb5<em1(IMPC)Bay>/Ndufb5<+>; Ndufb5<em1(IMPC)Bay>/Ndufb5<em1(IMPC)Bay>
- Elf5 (E74-like factor 5): Elf5<tm1Plp>/Elf5<tm1Plp> PMID:15829518
- Colgalt1: Colgalt1<tm1.1Gpt>/Colgalt1<tm1.1Gpt> PMID:31759980; Colgalt1<tm1.1Gpt>/Colgalt1<+> PMID:31759980
- Ern1: Ern1<tm1Rjk>/Ern1<tm1Rjk> PMID:15690081
- Top2b: Top2b<em1(IMPC)Mbp>/Top2b<em1(IMPC)Mbp>
- Phgdh (3-phosphoglycerate dehydrogenase): Phgdh<tm1b(KOMP)Wtsi>/Phgdh<tm1b(KOMP)Wtsi>
- Ly6e (lymphocyte antigen 6 family member E): Ly6e<em1(IMPC)Bay>/Ly6e<+>; Ly6e<em1(IMPC)Bay>/Ly6e<em1(IMPC)Bay>
- Abca1: Abca1<tm1Wpfl>/Abca1<tm1Wpfl> PMID:10980140
- Ubr5: Ubr5<tm1Ckww>/Ubr5<tm1Ckww> PMID:15282321
- Adar: Adar<tm1Phs>/Adar<tm1Phs> PMID:14615479; Adar<tm2Phs>/Adar<tm2Phs> PMID:14615479
- Slc36a1: Slc36a1<em1(IMPC)Tcp>/Slc36a1<em1(IMPC)Tcp>
- Blm: Blm<tm1Ches>/Blm<tm1Ches> PMID:9808625
- Clcc1: Clcc1<tm1b(KOMP)Mbp>/Clcc1<tm1b(KOMP)Mbp>
- Grk2: Grk2<tm1.1Gwd>/Grk2<tm1.1Gwd> PMID:17008600
- Fhod3 (formin homology 2 domain containing 3): Fhod3<tm1Hsum>/Fhod3<tm1Hsum> PMID:23213483; Fhod3<em1(IMPC)Mbp>/Fhod3<em1(IMPC)Mbp>
- Rexo1: Rexo1<em1(IMPC)J>/Rexo1<em1(IMPC)J>
- Ipmk (inositol polyphosphate multikinase): Ipmk<tm1Yrk>/Ipmk<tm1Yrk> PMID:15939867
- Ccm2: Ccm2<Gt(RRG051)Byg>/Ccm2<Gt(RRG051)Byg> PMID:19151727
- Brca2: Brca2<tm1Mbn>/Brca2<tm1Mbn> PMID:10942534; Brca2<tm1.1Brn>/Brca2<tm1.1Brn> PMID:11694875; Brca2<tm1Cam>/Brca2<tm1Cam> PMID:9537225
- Asb2 (ankyrin repeat and SOCS box-containing 2): Asb2<tm2b(KOMP)Wtsi>/Asb2<tm2b(KOMP)Wtsi>
- Rgl1: Rgl1<em1(IMPC)Mbp>/Rgl1<em1(IMPC)Mbp>
- Kat2a: Kat2a<tm1Roth>/Kat2a<tm1Roth> PMID:11017084
- Tfap2c: Tfap2c<tm1Will>/Tfap2c<tm1Will> PMID:12015300
- Bmp4: Bmp4<tm1Blh>/Bmp4<tm1Blh> PMID:10049358; Bmp4<tm1Blh>/Bmp4<tm1Blh> PMID:7657163; Bmp4<tm2Blh>/Bmp4<tm2Blh> PMID:10049358; 3 more
- Maf: Maf<em1(IMPC)Mbp>/Maf<em1(IMPC)Mbp>
- Pnpla6: Pnpla6<tm1Blw>/Pnpla6<tm1Blw> PMID:12640454; Pnpla6<tm1Mos>/Pnpla6<tm1Mos> PMID:14749382
- Tjp1: Tjp1<tm1Sats>/Tjp1<tm1Sats> PMID:18353970
- Sptan1: Sptan1<Gt(RRQ171)Byg>/Sptan1<Gt(RRQ171)Byg> PMID:22159418; Sptan1<em1(IMPC)Mbp>/Sptan1<em1(IMPC)Mbp>
- Krit1: Krit1<tm1.1(KOMP)Vlcg>/Krit1<tm1.1(KOMP)Vlcg>
- Ercc1: Ercc1<tm1Jhjh>/Ercc1<tm1Jhjh> PMID:9197240; Ercc1<tm1Jhjh>/Ercc1<tm1Jhjh> PMID:17183314
- Sart3: Sart3<em1(IMPC)Bay>/Sart3<+>
- Ago2: Ago2<tm1Ghan>/Ago2<tm1Ghan> PMID:15284456
- Vcl: Vcl<tm1Eda>/Vcl<tm1Eda> PMID:9486805
- Slc8a1: Slc8a1<tm1Sjc>/Slc8a1<tm1Sjc> PMID:11344090
- Eng: Eng<tm1Hma>/Eng<tm1Hma> PMID:10625534; Eng<tm1Mle>/Eng<tm1Mle> PMID:10562296; Eng<em1(IMPC)Mbp>/Eng<em1(IMPC)Mbp>
- Hnf1b: Hnf1b<tm1Sce>/Hnf1b<tm1Sce> PMID:10518496
- Anapc15: Anapc15<tm1.1(KOMP)Vlcg>/Anapc15<tm1.1(KOMP)Vlcg>
- Nr4a3: Nr4a3<tm1Wnt>/Nr4a3<+> PMID:13129926
- Mtf1: Mtf1<tm1b(KOMP)Wtsi>/Mtf1<tm1b(KOMP)Wtsi>
- Fn1: Fn1<tm1Hyn>/Fn1<tm1Hyn> PMID:8306876; Fn1<tm2Hyn>/Fn1<tm2Hyn> PMID:8906418; Fn1<tm3Hyn>/Fn1<tm3Hyn> PMID:8906418
- Cul4b: Cul4b<tm1.1Yxg>/Y PMID:22606329; Cul4b<tm1.1Yxg>/Cul4b<+> PMID:22606329
- Bmpr2: Bmpr2<tm1.2Enl>/Bmpr2<tm1.2Enl> PMID:15736264; Bmpr2<tm1Kmi>/Bmpr2<tm1Kmi> PMID:10772805
- Rtel1: Rtel1<tm1Pml>/Rtel1<tm1Pml> PMID:15210109
- Chchd4: Chchd4<Gt(IST11943B12)Tigm>/Chchd4<Gt(IST11943B12)Tigm> PMID:26004228
- Sephs1: Sephs1<tm1.2Dhat>/Sephs1<tm1.2Dhat> PMID:27208177
- Raf1 (Raf1 proto-oncogene, serine/threonine kinase): Raf1<tm1Bacc>/Raf1<tm1Bacc> PMID:11296228; Raf1<tm1Zim>/Raf1<tm1Zim> PMID:9767153; Raf1<tm3Ulb>/Raf1<tm3Ulb> PMID:18922468
- Foxh1: Foxh1<tm1Jlw>/Foxh1<tm1Jlw> PMID:11358869
- Ift57: Ift57<tm1Dwni>/Ift57<tm1Dwni> PMID:17027958; Ift57<tm2Dwni>/Ift57<tm2Dwni> PMID:17027958
- Pkdcc: Pkdcc<em1(IMPC)Mbp>/Pkdcc<em1(IMPC)Mbp>
- Brwd3: Brwd3<Gt(RHA090)Byg>/Y
- Nsa2: Nsa2<em1(IMPC)Mbp>/Nsa2<+>
- Rbbp6: Rbbp6<tm1Xya>/Rbbp6<tm1Xya> PMID:17470788
- Mdm2: Mdm2<tm1Ypz>/Mdm2<tm1Ypz> PMID:17936560
- Kmt2b: Kmt2b<tm1Afst>/Kmt2b<tm1Afst> PMID:16540515; Kmt2b<tm1.2Afst>/Kmt2b<tm1.2Afst> PMID:16540515; Kmt2b<Gena263>/Kmt2b<Gena263> PMID:23826075
- Akap13: Akap13<tm1Segj>/Akap13<tm1Segj> PMID:20139090
- Prkar1a: Prkar1a<tm1Gsm>/Prkar1a<tm1Gsm> PMID:12004056
- Mrps18c: Mrps18c<tm1.1(KOMP)Vlcg>/Mrps18c<tm1.1(KOMP)Vlcg> PMID:32376682
- Flii: Flii<tm1b(KOMP)Mbp>/Flii<tm1b(KOMP)Mbp>
- Myh10: Myh10<em1(IMPC)J>/Myh10<em1(IMPC)J>
- Tcerg1: Tcerg1<em1(IMPC)J>/Tcerg1<em1(IMPC)J>
- Actg1: Actg1<tm1.1(KOMP)Vlcg>/Actg1<tm1.1(KOMP)Vlcg>
- Gnpda1: Gnpda1<tm1b(KOMP)Mbp>/Gnpda1<tm1b(KOMP)Mbp>
- Snrnp70: Snrnp70<em1(IMPC)Bay>/Snrnp70<em1(IMPC)Bay>
- Baiap2: Baiap2<Gt(XG757)Byg>/Baiap2<Gt(XG757)Byg> PMID:28067313
- Cars2: Cars2<em1(IMPC)Bay>/Cars2<+>; Cars2<em1(IMPC)Bay>/Cars2<em1(IMPC)Bay>
- Col27a1: Col27a1<em1(IMPC)Mbp>/Col27a1<em1(IMPC)Mbp>
- Foxo1: Foxo1<tm1Tf>/Foxo1<tm1Tf> PMID:15184386; Foxo1<tm1.1Dac>/Foxo1<tm1.1Dac> PMID:22055502
- Pex5: Pex5<tm1Baes>/Pex5<tm1Baes> PMID:9288097
- Diaph3: Diaph3<tm1b(KOMP)Mbp>/Diaph3<tm1b(KOMP)Mbp>
- Rps27: Rps27<em1(IMPC)Bay>/Rps27<em1(IMPC)Bay>
- Myc: Myc<tm1Brd>/Myc<tm1Brd> PMID:8458579
- Rnaseh2b: Rnaseh2b<tm1Hgu>/Rnaseh2b<tm1Hgu> PMID:22579044; Rnaseh2b<tm1a(EUCOMM)Wtsi>/Rnaseh2b<tm1a(EUCOMM)Wtsi> PMID:22579044
- Elof1: Elof1<tm1.1(KOMP)Vlcg>/Elof1<tm1.1(KOMP)Vlcg> PMID:31276560
- Gldc: Gldc<Gt(EUCG0001d02)Hmgu>/Gldc<Gt(EUCG0001d02)Hmgu> PMID:25736695
- Hmox1: Hmox1<em1(IMPC)Mbp>/Hmox1<em1(IMPC)Mbp>
- Axin1: Axin1<Fu-Tg1>/Axin1<Fu-Tg1> PMID:19204372; Axin1<Fu-ki>/Axin1<Fu-Tg1> PMID:8536979; Axin1<Fu-ki>/Axin1<Fu-ki> PMID:18113441; 3 more
- Wasl: Wasl<tm1Sbs>/Wasl<tm1Sbs> PMID:11584271
- T2: T2<Tg(H2K)1Art>/T2<Tg(H2K)1Art> PMID:7589801
- Vps4b: Vps4b<em1.1Nju>/Vps4b<em1.1Nju> PMID:33682352
- Cplane1: Cplane1<b2b012Clo>/Cplane1<b2b012Clo> PMID:25877302
- Rps7: Rps7<Zma>/Rps7<+> PMID:23382688
- Hdac1: Hdac1<MommeD5>/Hdac1<MommeD5> PMID:19099580; Hdac1<tm1Sei>/Hdac1<tm1Sei> PMID:12032080
- Myo1h: Myo1h<tm1b(KOMP)Wtsi>/Myo1h<tm1b(KOMP)Wtsi>
- Mecr: Mecr<tm1d(EUCOMM)Wtsi>/Mecr<tm1d(EUCOMM)Wtsi> PMID:28369354
- Zfc3h1: Zfc3h1<em1(IMPC)Mbp>/Zfc3h1<em1(IMPC)Mbp>
- Septin11: Septin11<Gt(KST319)Byg>/Septin11<Gt(KST319)Byg> PMID:21824005; Septin11<em1(IMPC)Tcp>/Septin11<em1(IMPC)Tcp>
- Cables2 (CDK5 and Abl enzyme substrate 2): Cables2<tm1(KOMP)Vlcg>/Cables2<tm1(KOMP)Vlcg> PMID:33949947
- Exosc1: Exosc1<em1(IMPC)J>/Exosc1<em1(IMPC)J> PMID:37940010
- Rnf7: Rnf7<Gt(XE423)Byg>/Rnf7<Gt(XE423)Byg> PMID:22118770
- Ncstn: Ncstn<tm1Pcw>/Ncstn<tm1Pcw> PMID:12716934
- Traip: Traip<tm1Jarh>/Traip<tm1Jarh> PMID:17927961
- Mdfi: Mdfi<tm1Krt>/Mdfi<tm1Krt> PMID:9799236
- Prpf4b: Prpf4b<em1(IMPC)J>/Prpf4b<em1(IMPC)J>
- Pelo: Pelo<tm1Imad>/Pelo<tm1Imad> PMID:12556505
- Dot1l: Dot1l<tm1.1Tche>/Dot1l<tm1.1Tche> PMID:18787701
- Drgx: Drgx<em1(IMPC)Mbp>/Drgx<em1(IMPC)Mbp>
- Dyrk1a: Dyrk1a<tm1Mla>/Dyrk1a<tm1Mla> PMID:12192061
- Opa1: Opa1<Q285X>/Opa1<+> PMID:17428816; Opa1<Q285X>/Opa1<Q285X> PMID:17428816; Opa1<M1Bewi>/Opa1<M1Bewi> PMID:17314202; 2 more
- Snrnp40: Snrnp40<em1(IMPC)Bay>/Snrnp40<em1(IMPC)Bay>
- Arhgef7: Arhgef7<tm1Dprk>/Arhgef7<tm1Dprk> PMID:31402636
- Stt3b: Stt3b<em1(IMPC)J>/Stt3b<em1(IMPC)J>
- Supv3l1: Supv3l1<tm1Whle>/Supv3l1<tm1Whle> PMID:22562243
- Ugdh: Ugdh<lzme>/Ugdh<lzme> PMID:14505572
- Usp22: Usp22<tm1Dfan>/Usp22<tm1Dfan> PMID:22542455
- Tdg: Tdg<tm2.1Abc>/Tdg<tm2.1Abc> PMID:21722948
- Uqcc3: Uqcc3<em1(IMPC)Bay>/Uqcc3<em1(IMPC)Bay>
- Erf: Erf<tm1.1(KOMP)Mbp>/Erf<+>
- Ippk: Ippk<tm1b(KOMP)Wtsi>/Ippk<+>; Ippk<tm1b(KOMP)Wtsi>/Ippk<tm1b(KOMP)Wtsi>
- Rad54l2: Rad54l2<Gt(A016E03)Oaj>/Rad54l2<Gt(A016E03)Oaj> PMID:17374848
- Alg10: Alg10b<tm1.1(KOMP)Vlcg>/Alg10b<tm1.1(KOMP)Vlcg>
- Dll4: Dll4<tm1Jrt>/Dll4<tm1Jrt> PMID:15466159; Dll4<tm1Jrt>/Dll4<+> PMID:15466159; Dll4<tm1Grid>/Dll4<+> PMID:15466160
- Tgfb1: Tgfb1<tm1N>/Tgfb1<tm1N> PMID:7600998
- Pth1r (parathyroid hormone 1 receptor): Pth1r<tm1Hmk>/Pth1r<tm1Hmk> PMID:10696074
- Letm1: Letm1<Gt(DD0926)Wtsi>/Letm1<+> PMID:23716663; Letm1<Gt(CC0204)Wtsi>/Letm1<+> PMID:23716663
- Tm9sf2: Tm9sf2<em1(IMPC)Tcp>/Tm9sf2<em1(IMPC)Tcp>
- Ephb4: Ephb4<tm1And>/Ephb4<tm1And> PMID:10518221
- Ift172: Ift172<tm2b(EUCOMM)Hmgu>/Ift172<tm2b(EUCOMM)Hmgu>
- Lztfl1: Lztfl1<tm1Zpl>/Lztfl1<tm1Zpl> PMID:30423168
- Myh9: Myh9<tm2(GFP/MYH10)Rsad>/Myh9<tm2(GFP/MYH10)Rsad> PMID:20679233; Myh9<tm6.1(EGFP/MYH9*)Rsad>/Myh9<tm6.1(EGFP/MYH9*)Rsad> PMID:21908426
- Lipt2: Lipt2<em1(IMPC)Bay>/Lipt2<em1(IMPC)Bay>
- Huwe1: Huwe1<Gt(DC0732)Wtsi>/Y
- Smyd1 (SET and MYND domain containing 1): Smyd1<tm1Dsr>/Smyd1<tm1Dsr> PMID:11923873
- Tcof1: Tcof1<tm1Mjd>/Tcof1<+> PMID:10888597
- Prpf8: Prpf8<em1(IMPC)Bay>/Prpf8<+>
- Pten: Pten<tm1Mak>/Pten<tm1Mak> PMID:9799734
- Itgav: Itgav<tm1Hyn>/Itgav<tm1Hyn> PMID:9827803
- Skic3: Skic3<em1(IMPC)Tcp>/Skic3<em1(IMPC)Tcp>
- Ncoa6: Ncoa6<tm1Jxu>/Ncoa6<tm1Jxu> PMID:12368298; Ncoa6<tm1.1Jkr>/Ncoa6<tm1.1Jkr> PMID:12446700
- Ptpn11: Ptpn11<tm1Paw>/Ptpn11<tm1Paw> PMID:9171349
- Qki: Qki<qk-k2>/Qki<qk-k2> PMID:16470614; Qki<qk-l1>/Qki<qk-l1> PMID:16470614
- Ssr1: Ssr1<em1(IMPC)Mbp>/Ssr1<em1(IMPC)Mbp>
- Hsd17b2: Hsd17b2<tm1Mpo>/Hsd17b2<tm1Mpo> PMID:18048640
- Dennd1a: Dennd1a<em1(IMPC)Mbp>/Dennd1a<em1(IMPC)Mbp>
- Hnf4a: Hnf4a<tm1Dnl>/Hnf4a<tm1Dnl> PMID:7958910
- Pcsk5: Pcsk5<tm1b(KOMP)Mbp>/Pcsk5<tm1b(KOMP)Mbp>
- Trim59: Trim59<tm1Ryag>/Trim59<tm1Ryag> PMID:29467473
- Hadha: Hadha<tm1Jib>/Hadha<tm1Jib> PMID:11390422
- Xbp1: Xbp1<tm1Nogu>/Xbp1<tm1Nogu> PMID:10425189; Xbp1<tm1Glm>/Xbp1<tm1Glm> PMID:10652269; Xbp1<tm1.2Geno>/Xbp1<tm1.2Geno> PMID:23529610
- Ubxn7: Ubxn7<tm1b(EUCOMM)Wtsi>/Ubxn7<tm1b(EUCOMM)Wtsi>
- Mab21l2: Mab21l2<em1(IMPC)Mbp>/Mab21l2<+>
- Pdha1: Pdha1<tm1.1Ptl>/Pdha1<tm1.1Ptl> PMID:11708858; Pdha1<tm1.1Ptl>/Y PMID:11708858
- Pik3c2a: Pik3c2a<tm1b(EUCOMM)Hmgu>/Pik3c2a<tm1b(EUCOMM)Hmgu>
- Ppox: Ppox<em1(IMPC)J>/Ppox<em1(IMPC)J>
- Cr1l (complement C3b/C4b receptor 1 like): Cr1l<tm1b(KOMP)Wtsi>/Cr1l<tm1b(KOMP)Wtsi>
- Tbx1: Tbx1<em1(IMPC)Mbp>/Tbx1<em1(IMPC)Mbp>
- a: a<x>/a<x>
- Usp8: Usp8<tm1.2Kpk>/Usp8<tm1.2Kpk> PMID:17452457
- Ctnnb1: Ctnnb1<tm1Kba>/Ctnnb1<tm1Kba> PMID:22190459
- Akap17b (A kinase anchor protein 17B): Akap17b<Gt(RRI131)Byg>/Y
- Otx2: Otx2<tm1Sla>/Otx2<tm1Sla> PMID:8565836; Otx2<tm1Pas>/Otx2<tm1Pas> PMID:7588062
- Bltp1: Bltp1<tm1b(EUCOMM)Hmgu>/Bltp1<tm1b(EUCOMM)Hmgu>
- Arnt: Arnt<tm1Oha>/Arnt<tm1Oha> PMID:9398442; Arnt<tm1Mcs>/Arnt<tm1Mcs> PMID:9121557
- H3f3b: H3f3b<tm1.1Psk>/H3f3b<tm1.1Psk> PMID:23570311
- Hacd1: Hacd1<em1(IMPC)Mbp>/Hacd1<em1(IMPC)Mbp>
- Mapk7: Mapk7<tm1Jsca>/Mapk7<tm1Jsca> PMID:14675480
- Setd5: Setd5<tm1.1Mgn>/Setd5<tm1.1Mgn> PMID:27864380
- Ehmt2: Ehmt2<tm1.1(KOMP)Mbp>/Ehmt2<tm1.1(KOMP)Mbp>
- Hspd1: Hspd1<Gt(OST171441)Lex>/Hspd1<Gt(OST171441)Lex> PMID:20393889
- l11Jus14: l11Jus14/l11Jus14 PMID:16466971
- Asf1a: Asf1a<tm1b(KOMP)Wtsi>/Asf1a<tm1b(KOMP)Wtsi>; Asf1a<tm1b(KOMP)Wtsi>/Asf1a<+>
- Wnk1: Wnk1<Gt(OST38262)Lex>/Wnk1<Gt(OST38262)Lex> PMID:19644017
- Folr1: Folr1<tm1Fnn>/Folr1<tm1Fnn> PMID:10508523; Folr1<tm1.1(KOMP)Vlcg>/Folr1<tm1.1(KOMP)Vlcg>
- Gjb2 (gap junction protein, beta 2): Gjb2<tm1Mony>/Gjb2<tm1Mony> PMID:14686892
- Ybx1 (Y box protein 1): Ybx1<tm1Tuch>/Ybx1<tm1Tuch> PMID:17082189
- Ezh2: Ezh2<tm1Jnw>/Ezh2<tm1Jnw> PMID:11390661; Ezh2<tm2.1Sho>/Ezh2<tm2.1Sho> PMID:19026780
- Mpi (mannose phosphate isomerase): Mpi<Gt(OST90588)Lex>/Mpi<Gt(OST90588)Lex> PMID:16339137
- Mthfd1l (methylenetetrahydrofolate dehydrogenase (NADP+ dependent) 1-like): Mthfd1l<tm1b(EUCOMM)Wtsi>/Mthfd1l<tm1b(EUCOMM)Wtsi> PMID:23267094
- Gclc (glutamate-cysteine ligase, catalytic subunit): Gclc<tm1Mwl>/Gclc<tm1Mwl> PMID:10805773
- Mrps22: Mrps22<tm1.1(KOMP)Vlcg>/Mrps22<tm1.1(KOMP)Vlcg> PMID:32376682
- Pkd1l1: Pkd1l1<rks>/Pkd1l1<rks> PMID:21307093
- Eif3e (eukaryotic translation initiation factor 3, subunit E): Eif3e<tm1Fshb>/Eif3e<+> PMID:30087825
- Csk: Csk<tm1Sia>/Csk<tm1Sia> PMID:8513497; Csk<tm2Sia>/Csk<tm2Sia> PMID:8513497; Csk<tm2b(EUCOMM)Hmgu>/Csk<tm2b(EUCOMM)Hmgu>
- Arglu1: Arglu1<tm1a(EUCOMM)Hmgu>/Arglu1<tm1a(EUCOMM)Hmgu> PMID:30698747
- Stim1: Stim1<em1(IMPC)Mbp>/Stim1<+>
- Pdgfra: Pdgfra<tm2Sor>/Pdgfra<tm2Sor> PMID:9226440; Pdgfra<tm1Sor>/Pdgfra<tm1Sor> PMID:9226440
- Lats2 (large tumor suppressor 2): Lats2<tm1Raz>/Lats2<tm1Raz> PMID:15343267; Lats2<tm1Noj>/Lats2<tm1Noj> PMID:17478426
- Kif2a: Kif2a<em1(IMPC)Mbp>/Kif2a<em1(IMPC)Mbp>
- Mcm4: Mcm4<chaos3>/Mcm4<Gt(RRE056)Byg> PMID:17143284
- F2r: F2r<tm1Ajc>/F2r<tm1Ajc> PMID:8632823; F2r<tm1Ajc>/F2r<tm1Ajc> PMID:11533492
- Elp3: Elp3<Gt(AQ0461)Wtsi>/Elp3<Gt(AQ0461)Wtsi> PMID:27476491
- Tnnt2: Tnnt2<tm1Feah>/Tnnt2<tm1Feah> PMID:18612386
- Noa1: Noa1<tm1Tze>/Noa1<tm1Tze> PMID:21118999
- Ss18: Ss18<tm1Adg>/Ss18<tm1Adg> PMID:16926188; Ss18<tm1Adg>/Ss18<+> PMID:16926188
- Mthfd1: Mthfd1<tm1.1Rzn>/Mthfd1<tm1.1Rzn> PMID:23704330
- Brd1: Brd1<tm1Hko>/Brd1<tm1Hko> PMID:21753189
- Syna: Syna<tm1.1Ics>/Syna<tm1.1Ics> PMID:19564597
- Tenm4: Tenm4<l7Rn3-3R>/Tenm4<l7Rn3-3R> PMID:15489520; Tenm4<l7Rn3-5R>/Tenm4<l7Rn3-5R> PMID:15489520; Tenm4<l7Rn3-6R>/Tenm4<l7Rn3-6R> PMID:15489520
- Srd5a3: Srd5a3<tm1b(EUCOMM)Wtsi>/Srd5a3<tm1b(EUCOMM)Wtsi>
- Fzr1: Fzr1<tm1.1Mama>/Fzr1<tm1.1Mama> PMID:18552834; Fzr1<Gt(RRJ067)Byg>/Fzr1<Gt(RRJ067)Byg> PMID:19160489
- Ankrd17: Ankrd17<tm1.1Yty>/Ankrd17<tm1.1Yty> PMID:19619540
- Rbpj: Rbpj<tm1Kyo>/Rbpj<tm1Kyo> PMID:15466160
- Nubp2: Nubp2<dor>/Nubp2<dor> PMID:31733190
- Gli3: Gli3<tm1Urt>/Gli3<tm1Urt> PMID:11978771
- Atp13a1: Atp13a1<em1(IMPC)Tcp>/Atp13a1<em1(IMPC)Tcp>
- Psip1: Psip1<em1(IMPC)J>/Psip1<em1(IMPC)J>
- Ipo4: Ipo4<em1(IMPC)J>/Ipo4<em1(IMPC)J>
- Rrp8: Rrp8<tm1.1(KOMP)Vlcg>/Rrp8<tm1.1(KOMP)Vlcg>
- Ino80: Ino80<tm1.1Schg>/Ino80<tm1.1Schg> PMID:23979016
- Lama1: Lama1<tm1.1Olf>/Lama1<tm1.1Olf> PMID:16100707
- Lig3: Lig3<tm1Czhu>/Lig3<tm1Czhu> PMID:16648486
- Nkx2-5: Nkx2-5<tm1Siz>/Nkx2-5<tm1Siz> PMID:10021345; Nkx2-5<tm1Wehi>/Nkx2-5<tm1Wehi> PMID:7628699; Nkx2-5<tm1.1Burg>/Nkx2-5<tm1.1Burg> PMID:28302382; 1 more
- Eif4b: Eif4b<em1(IMPC)J>/Eif4b<em1(IMPC)J>
- Tsc2: Tsc2<tm1Tno>/Tsc2<tm1Tno> PMID:10096549; Tsc2<tm1.2Mjg>/Tsc2<tm1.2Mjg> PMID:17245776; Tsc2<tm2.2Djk>/Tsc2<tm2.2Djk> PMID:19357198
- Mrm3: Mrm3<tm1.1(KOMP)Vlcg>/Mrm3<tm1.1(KOMP)Vlcg>
- Fen1: Fen1<tm1Bhsh>/Fen1<tm1Bhsh> PMID:17283043; Fen1<tm3Klng>/Fen1<tm3Klng> PMID:18559501
- Cenpc1: Cenpc1<tm1Khac>/Cenpc1<tm1Khac> PMID:9448298
- Ccdc186: Ccdc186<em1(IMPC)Mbp>/Ccdc186<em1(IMPC)Mbp>
- Nsmce2: Nsmce2<em1(IMPC)Bay>/Nsmce2<em1(IMPC)Bay>; Nsmce2<em1(IMPC)Bay>/Nsmce2<+>
- Poglut1: Poglut1<Gt(IST10323G11)Tigm>/Poglut1<Gt(IST10323G11)Tigm> PMID:21490058
- Tm2d1: Tm2d1<em1(IMPC)Bay>/Tm2d1<+>; Tm2d1<em1(IMPC)Bay>/Tm2d1<em1(IMPC)Bay>
- Coq6 (coenzyme Q6 monooxygenase): Coq6<tm1b(EUCOMM)Hmgu>/Coq6<tm1b(EUCOMM)Hmgu>
- Ino80c: Ino80c<em1(IMPC)J>/Ino80c<em1(IMPC)J>
- Tek: Tek<tm1Sato>/Tek<tm1Sato> PMID:7596437
- Fah: Fah<em1(IMPC)Mbp>/Fah<+>
- Ndel1 (nudE neurodevelopment protein 1 like 1): Ndel1<tm1b(KOMP)Wtsi>/Ndel1<tm1b(KOMP)Wtsi>
- Fbxl12: Fbxl12<tm1Kei>/Fbxl12<tm1Kei> PMID:26124079
- Slc25a1: Slc25a1<tm1b(EUCOMM)Wtsi>/Slc25a1<tm1b(EUCOMM)Wtsi>; Slc25a1<em1(IMPC)Kmpc>/Slc25a1<em1(IMPC)Kmpc>
- Pibf1: Pibf1<tm1.1(KOMP)Vlcg>/Pibf1<tm1.1(KOMP)Vlcg>
- Hhex: Hhex<tm1Rbe>/Hhex<tm1Rbe> PMID:10804184; Hhex<tm1.1Tmj>/Hhex<+> PMID:21445260
- Tm9sf3: Tm9sf3<em1(IMPC)Mbp>/Tm9sf3<em1(IMPC)Mbp>
- Ror2: Ror2<em1(IMPC)Mbp>/Ror2<em1(IMPC)Mbp>
- Wasf2: Wasf2<tm1Tta>/Wasf2<tm1Tta> PMID:12879075
- Uqcr10: Uqcr10<em1(IMPC)Bay>/Uqcr10<em1(IMPC)Bay>
- Derl1: Derl1<tm1Kame>/Derl1<tm1Kame> PMID:22479592
- Arf4: Arf4<tm1b(KOMP)Wtsi>/Arf4<tm1b(KOMP)Wtsi>
- Dhx30: Dhx30<Gt(IG)1Zsj>/Dhx30<Gt(IG)1Zsj> PMID:25219788
- Pfdn5 (prefoldin 5): Pfdn5<tm1b(EUCOMM)Wtsi>/Pfdn5<tm1b(EUCOMM)Wtsi>
- Iws1: Iws1<em1(IMPC)J>/Iws1<em1(IMPC)J>
- Gata6 (GATA binding protein 6): Gata6<tm1Msp>/Gata6<tm1Msp> PMID:9832509
- Slc39a1: Slc39a1<tm1.1Gka>/Slc39a1<tm1.1Gka> PMID:16652366
- Actb (actin, beta): Actb<tm1Bhr>/Actb<tm1Bhr> PMID:9608737
- Fdft1: Fdft1<tm1Yma>/Fdft1<tm1Yma> PMID:10521476
- vsd: vsd/vsd PMID:15548583
- Gata4 (GATA binding protein 4): Gata4<tm1Eno>/Gata4<tm1Eno> PMID:9136933; Gata4<tm1Grg>/Gata4<tm1Grg> PMID:22589735
- Itpk1: Itpk1<Gt(DTM066)Byg>/Itpk1<Gt(DTM066)Byg> PMID:19482943
- Mlst8: Mlst8<tm1Lex>/Mlst8<tm1Lex> PMID:17141160
- Nr2f1 (nuclear receptor subfamily 2, group F, member 1): Nr2f1<tm1.1(KOMP)Mbp>/Nr2f1<tm1.1(KOMP)Mbp>
- Has2: Has2<tm1Jam>/Has2<tm1Jam> PMID:10930438
- Tox4: Tox4<tm1b(KOMP)Mbp>/Tox4<tm1b(KOMP)Mbp>
- Pepd: Pepd<dal>/Pepd<dal> PMID:21472842
- Brd2 (bromodomain containing 2): H2-Oa/Brd2<Tg(otx2-lacZ)F5pImat>/H2-Oa/Brd2<Tg(otx2-lacZ)F5pImat> PMID:22885183
- Dync2i2: Dync2i2<tm1Blnw>/Dync2i2<tm1Blnw> PMID:28379358; Dync2i2<Tn(pb-Act-RFP)1.1Zhu>/Dync2i2<Tn(pb-Act-RFP)1.1Zhu> PMID:37228654
- Pir: Pir<Gt(AW0646)Wtsi>/Y
- Pik3c3: Pik3c3<tm1.1Fawa>/Pik3c3<tm1.1Fawa> PMID:21283715
- Wdfy3: Wdfy3<em1(IMPC)Mbp>/Wdfy3<em1(IMPC)Mbp>
- Ttn: Ttn<tm1.1Her>/Ttn<tm1.1Her> PMID:16702235; Ttn<tm1Brge>/Ttn<tm1Brge> PMID:19406126
- Uhrf1: Uhrf1<tm1Hko>/Uhrf1<tm1Hko> PMID:17994007
- Zfp36l1: Zfp36l1<tm1Seb>/Zfp36l1<tm1Seb> PMID:17013884
- Tgif1: Tgif1<tm1Pah>/Tgif1<tm1Pah> PMID:16705179
- Dnm1l: Dnm1l<Py>/Dnm1l<Py> PMID:20585624
- Chchd1: Chchd1<tm1.1(KOMP)Vlcg>/Chchd1<tm1.1(KOMP)Vlcg>
- Romo1: Romo1<em1(IMPC)Kmpc>/Romo1<em1(IMPC)Kmpc>
- Pknox1: Pknox1<tm1Fbla>/Pknox1<tm1Fbla> PMID:20826531
- Msx2: Msx2<tm1.1Yvla>/Msx2<tm1.1Yvla> PMID:18442049
- Alx3: Alx3<tm1Hubr>/Alx3<tm1Hubr> PMID:20534379
- Vangl2: Vangl2<em1(IMPC)Mbp>/Vangl2<em1(IMPC)Mbp>
- Fgfr1op2: Fgfr1op2<em1(IMPC)Mbp>/Fgfr1op2<em1(IMPC)Mbp>
- Mesp1: Mesp1<tm3Ysa>/Mesp1<tm3Ysa> PMID:10393122
- Minute (minute imprinted gene in the Igf2 region): Minute/Minute<+> PMID:11001929
- Srf: Srf<tm1Nor>/Srf<tm1Nor> PMID:9799237
- Gna13 (guanine nucleotide binding protein, alpha 13): Gna13<tm1Soff>/Gna13<tm1Soff> PMID:15919816
- Trim28: Trim28<tm1Fca>/Trim28<tm1Fca> PMID:21163256
- Ramac (RNA guanine-7 methyltransferase activating subunit): Ramac<em1(IMPC)J>/Ramac<em1(IMPC)J>
- Notch1: Notch1<tm1Grid>/Notch1<tm1Grid> PMID:7926761; Notch1<tm1Rko>/Notch1<tm1Rko> PMID:10879540; Notch1<tm1Pst>/Notch1<tm1Pst> PMID:16885355; 1 more
- Dhcr7: Dhcr7<em1(IMPC)Mbp>/Dhcr7<em1(IMPC)Mbp>
- Nhlrc2: Nhlrc2<tm1a(KOMP)Wtsi>/Nhlrc2<tm1a(KOMP)Wtsi> PMID:35258166
- Secisbp2 (SECIS binding protein 2): Secisbp2<tm1a(EUCOMM)Wtsi>/Secisbp2<tm1a(EUCOMM)Wtsi> PMID:24274065
- Bcar1: Bcar1<tm1Hhi>/Bcar1<tm1Hhi> PMID:9697697
- Meis2: Meis2<tm1.2Zkoz>/Meis2<tm1.2Zkoz> PMID:26545946
- Tmod1: Tmod1<tm1Vmf>/Tmod1<tm1Vmf> PMID:14657235; Tmod1<tm1Sung>/Tmod1<tm1Sung> PMID:12543641
- Tmem38b: Tmem38b<em1(IMPC)Mbp>/Tmem38b<+>; Tmem38b<em1(IMPC)Mbp>/Tmem38b<em1(IMPC)Mbp>
- Atp2c1: Atp2c1<tm1Ges>/Atp2c1<tm1Ges> PMID:17597066
- Rdh10: Rdh10<tm1.1Ics>/Rdh10<tm1.1Ics> PMID:21930923; Rdh10<tm2Ics>/Rdh10<tm2Ics> PMID:21930923; Rdh10<tm1a(KOMP)Wtsi>/Rdh10<tm1a(KOMP)Wtsi> PMID:22319578; 1 more
- Slc7a7: Slc7a7<Gt(OST41878)Lex>/Slc7a7<Gt(OST41878)Lex> PMID:17376816; Slc7a7<em1(IMPC)Bay>/Slc7a7<em1(IMPC)Bay>
- Kras: Kras<tm1Mok>/Kras<tm1Mok> PMID:9294608
- Eloa: Eloa<tm1Aso>/Eloa<tm1Aso> PMID:17170753; Eloa<em1(IMPC)Mbp>/Eloa<em1(IMPC)Mbp>
- Pak2 (p21 (RAC1) activated kinase 2): Pak2<tm1Rjak>/Pak2<tm1Rjak> PMID:21499899
- Vps54: Vps54<Gt(RRI497)Byg>/Vps54<Gt(RRI497)Byg> PMID:16244655; Vps54<em1(IMPC)Bay>/Vps54<+>
- Naca: Naca<tm1Dsr>/Naca<tm1Dsr> PMID:21071677
- Pik3ca: Pik3ca<tm1Bvan>/Pik3ca<tm1Bvan> PMID:16625210; Pik3ca<tm1Bvan>/Pik3ca<tm1Bvan> PMID:18449193
- Numb: Numb<tm1.1Zili>/Numb<tm1.1Zili> PMID:11412999
- Tfdp1: Tfdp1<tm1Lili>/Tfdp1<tm1Lili> PMID:12588846
- Gtf2ird1: Gtf2ird1<Gt(XE465)Byg>/Gtf2ird1<Gt(XE465)Byg> PMID:19109438
- Haus4: Haus4<em1(IMPC)J>/Haus4<em1(IMPC)J>
- Supt20 (SPT20 SAGA complex component): Supt20<drey>/Supt20<drey> PMID:16751104; Supt20<Gt(RRK304)Byg>/Supt20<Gt(RRK304)Byg> PMID:16751104
- Pabir1: Pabir1<em2Yhua>/Pabir1<+> PMID:36715298
- Stil: Stil<tm1Mku>/Stil<tm1Mku> PMID:10385121
- Rpl5: Rpl5<Skax23-Jus>/Rpl5<+> PMID:34464976
- Mdh2: Mdh2<em1(IMPC)Bay>/Mdh2<em1(IMPC)Bay>
- 4933427D14Rik: 4933427D14Rik<tm1.1(KOMP)Vlcg>/4933427D14Rik<tm1.1(KOMP)Vlcg>
- Wdr11: Wdr11<Gt(Ayu21-KBW205)Imeg>/Wdr11<Gt(Ayu21-KBW205)Imeg> PMID:29263200
- Zfp949: Zfp949<tm1Htno>/Zfp949<tm1Htno> PMID:27196371
- Aplp2: Aplp2<tm1Min>/Aplp2<tm1Min> PMID:9707424
- Mapk1: Mapk1<tm1Moga>/Mapk1<tm1Moga> PMID:14622137; Mapk1<tm2Moga>/Mapk1<tm2Moga> PMID:14622137
- Setd2: Setd2<tm1Zhch>/Setd2<tm1Zhch> PMID:20133625
- Tbx20 (T-box 20): Tbx20<tm1Akis>/Tbx20<tm1Akis> PMID:15901664
- Polg: Polg<tm1.2Lrsn>/Polg<tm1.2Lrsn> PMID:15888483
- Fbxw7: Fbxw7<tm1Kin>/Fbxw7<tm1Kin> PMID:14672936; Fbxw7<tm1Sje>/Fbxw7<tm1Sje> PMID:14766969
- Ola1: Ola1<Gt(OST312288)Lex>/Ola1<Gt(OST312288)Lex> PMID:27481995
- Six1: Six1<em1(IMPC)Mbp>/Six1<em1(IMPC)Mbp>
- Atp1b1: Atp1b1<em1(IMPC)Mbp>/Atp1b1<em1(IMPC)Mbp>
- Itpr1: Itpr1<tm1.1(NCOM)Mfgc>/Itpr1<tm1.1(NCOM)Mfgc>
- Lonp1: Lonp1<tm1Otin>/Lonp1<tm1Otin> PMID:25017063
- Aurka: Aurka<tm1.2Sbsn>/Aurka<tm1.2Sbsn> PMID:18345035
- Atad3a: Atad3a<Gt(E118D03)Wrst>/Atad3a<Gt(E118D03)Wrst> PMID:23372768
- Cand1: Cand1<em1(IMPC)Mbp>/Cand1<em1(IMPC)Mbp>
- Por: Por<tm1Cbk>/Por<tm1Cbk> PMID:11742006
- Myl7: Myl7<tm1(cre)Krc>/Myl7<tm1(cre)Krc> PMID:14573518
- Adamts9: Adamts9<tm1b(KOMP)Wtsi>/Adamts9<+>
- Vps26a: Vps26a<Tg(HB58)Cos>/Vps26a<Tg(HB58)Cos> PMID:1879343
- Pdcd2 (programmed cell death 2): Pdcd2<tm1Jcs>/Pdcd2<tm1Jcs> PMID:20813103
- Mfn1 (mitofusin 1): Mfn1<tm1Dcc>/Mfn1<tm1Dcc> PMID:12527753
- Kirrel1: Kirrel1<em1(IMPC)Mbp>/Kirrel1<+>; Kirrel1<em1(IMPC)Mbp>/Kirrel1<em1(IMPC)Mbp>
- Hif1a: Hif1a<tm1Pec>/Hif1a<tm1Pec> PMID:14659802
- Junb: Junb<tm1b(EUCOMM)Hmgu>/Junb<tm1b(EUCOMM)Hmgu>
- Myrf: Myrf<em1(IMPC)Bay>/Myrf<+>; Myrf<em1(IMPC)Bay>/Myrf<em1(IMPC)Bay>
- Hsd17b12: Hsd17b12<Gt(A030E06)Wrst>/Hsd17b12<Gt(A030E06)Wrst> PMID:20130115
- Csde1: Csde1<tm1Fda>/Csde1<tm1Fda> PMID:28386023
- Zmym2: Zmym2<em1(IMPC)J>/Zmym2<em1(IMPC)J>
- Magoh: Magoh<Mos2>/Magoh<+> PMID:27780844
- C1galt1c1: C1galt1c1<tm1.2Rdcu>/Y PMID:20439703
- Alg6: Alg6<em1(IMPC)Tcp>/Alg6<em1(IMPC)Tcp>
- Gne: Gne<em1(IMPC)Mbp>/Gne<+>
- Pnn: Pnn<tm1Sps>/Pnn<tm1Sps> PMID:17654715
- Bld: Bld/Bld PMID:448262
- Faf2 (Fas associated factor family member 2): Faf2<em1(IMPC)Mbp>/Faf2<+>; Faf2<em1(IMPC)Mbp>/Faf2<em1(IMPC)Mbp>
- Setd1b (SET domain containing 1B): Setd1b<tm1.1Afst>/Setd1b<tm1.1Afst> PMID:24550110
- Jag1: Jag1<Mhdahtu>/Jag1<Mhdahtu> PMID:11259677
- Shh: Shh<tm1Chg>/Shh<tm1Chg> PMID:15105374

Phenotype: embryonic growth retardation
slow or limited development during the embryonic period (sensu Mus: up to E14, or the completion of organogenesis)
Identifier: MP:0003984
Synonyms: delayed embryonic development
Parent terms: is a abnormal embryo development; is a abnormal embryonic growth/weight/body size; is a prenatal growth retardation
